Organism: Gallus gallus
Source: Gene Ontology annotations
Aspect: molecular function
Evidence codes: IBA biological aspect of ancestor; IEA electronic annotation; ISS sequence or structural similarity

Genes annotated directly (4):
- NECTIN3: enables, IBA; IEA
- MIP (major intrinsic protein of lens fiber): enables, ISS; IEA
- LOC101750739 (poliovirus receptor-related protein 4-like): enables, IBA
- NECTIN1: enables, IBA; IEA

Genes annotated directly: enables, IEA (4):
- TMIGD1 (transmembrane and immunoglobulin domain containing 1)
- CNTN2 (contactin 2)
- NINJ1 (ninjurin 1)
- CDH1 (cadherin 1)

Further genes annotated to more specific terms (40):
- BSG (basigin)
- CD200 (CD200 molecule)
- CD200L (CD200 molecule-like)
- CD47 (CD47 molecule)
- CDH5 (cadherin 5)
- CLDN19 (claudin 19)
- CLSTN1 (calsyntenin 1)
- CLSTN3 (calsyntenin 3)
- CNTN1 (contactin 1)
- CNTN4 (contactin 4)
- CNTN6 (contactin 6)
- DAG1 (dystroglycan 1)
- DSCAML1
- EPCAM
- ESAM
- GLDN (gliomedin)
- IGSF9 (immunoglobulin superfamily member 9)
- ITGA1 (integrin subunit alpha 1)
- ITGA11 (integrin subunit alpha 11)
- ITGA2 (integrin subunit alpha 2)
- ITGA2B (integrin subunit alpha 2b)
- ITGB1 (integrin subunit beta 1)
- ITGB2 (integrin subunit beta 2)
- ITGB3 (integrin subunit beta 3)
- JAM3 (junctional adhesion molecule 3)
- L1CAM
- LOC101750972 (dystroglycan-like)
- LOC770026 (OX-2 membrane glycoprotein-like)
- LRRC4C (leucine rich repeat containing 4C)
- MADCAM1
- NEXN (nexilin F-actin binding protein)
- NFASC (neurofascin)
- NINJ2 (ninjurin 2)
- NPTN (neuroplastin)
- NRCAM
- PPP1CA (protein phosphatase 1 catalytic subunit alpha)
- PRTG (protogenin)
- ROBO4 (roundabout guidance receptor 4)
- RPSA2 (ribosomal protein SA)
- SVEP1 (sushi, von Willebrand factor type A, EGF and pentraxin domain containing 1)

GO term: cell adhesion mediator activity
The binding by a cell-adhesion protein on a cell surface to an adhesion molecule on another cell surface or an external substrate, to mediate adhesion of the cell to the external substrate or to another cell.
Identifier: GO:0098631
Synonyms: cell adhesion molecule; protein binding involved in cell adhesion
Parent terms: is a cell adhesion molecule binding
Child terms with annotated genes: cell adhesion receptor activity (4); laminin receptor activity (3); cell-cell adhesion mediator activity (30); cell-matrix adhesion mediator activity (6)
